Organism: Homo sapiens
Source: miEAA, miRPathDB Reactome mature

microRNAs (2):
- hsa-miR-204-5p
- hsa-miR-224-5p

microRNA set: Dissolution of Fibrin Clot
